GO term: N6-methyladenosine-containing RNA reader activity
Species: Saccharomyces cerevisiae S288C
Database: Gene Ontology annotations
Description: A protein adaptor that recognizes and binds an RNA molecule modified by N6-methyladenosine (m6A), a modification present at internal sites of mRNAs and some non-coding RNAs.
Identifier: GO:1990247
Parent terms: is a protein-RNA adaptor activity
Aspect: molecular function
Evidence codes: IBA biological aspect of ancestor; IDA direct assay

Genes annotated directly (1):
- PHO92 (mRNA-binding phosphate metabolism regulator): enables, IDA PMID:24269006; IDA (happens during meiotic cell cycle) PMID:24269006; IDA PMID:26318451; IDA (happens during meiotic cell cycle) PMID:26318451; 2 more
